regulation of astrocyte chemotaxis
Gallus gallus, Gene Ontology annotations

Any process that modulates the frequency, rate or extent of astrocyte chemotaxis.

Identifier: GO:2000458
Parent terms: is a regulation of chemotaxis; is a regulation of glial cell migration
Regulates: regulates astrocyte chemotaxis
Aspect: biological process
Evidence codes: IEA electronic annotation

Genes annotated directly (1):
- A0A8V0XN35: involved in, IEA
